Organism: Homo sapiens
Source: Harmonizome dataset HPA Tissue Gene Expression Profiles (part 2 of 2)
Set type: tissue
Association: gene-tissue associations by differential expression of gene across tissues
Measurement: gene expression by RNA-seq

High expression, continued:
PRSS35 POGK CNMD ATP6AP2 SERGEF UBQLN4 CABLES2 PNPLA8 ACTR10 NT5C3B ERAS GNAL LRRC34 CPNE5 RAPGEF2 ZNRF3 EXTL3 B4GALT2 CPLX3 DDHD1 PHF21B NRBP2 CECR2 ENO4 SLC22A9
BLOC1S2 TESPA1 NETO2 CTXN3 PGAM1 PKIA SPMAP2 MRAS MAGEF1 LRIT2 DGCR6 HSDL1 PIK3R2 ATG4C TP53TG3C ZNF425 ZFP57 ZNF771 MAP4 DRC5 ZIM2 TMEM215 KIAA1586 WNK3 NXPH4
PTBP2 SLC60A1 TP53TG3 GPR137B PCDHA2 DCUN1D2 GJD4 QRFPR GLS2 DNAAF9 HERC2 SATL1 SNAPC3 RPS6KC1 PITPNM2 CHM ENPP4 RNF32-DT DTX3 BTBD1 SYT13 RPS10-NUDT3 TMEM14A PDE4A TBC1D30
S1PR5 SSBP3 ELFN1 NPC1 TEX26 PDE4B YAF2 CERS5 HGFAC FADS2 CDCP2 DYDC2 MAN2A2 ZSWIM9 PIGZ NHLH2 AKT3 CIPC DDR1 EDNRB RELN SP7 ZNF554 SEC14L2 USP27X
POMT2 NHLRC1 HSPA2 SPOCK2 ANKRD33B CES4A NEMF MAGED1 IPCEF1 ZNF575 ADCK1 CACNA2D3 TTC19 SLC4A3 NDRG2 DCT MATK ALS2 PID1 BMPR1B TSPOAP1 KCNJ14 ZBTB47 EPB41L2 PNOC
HHATL KCNAB1 ZNF730 RTL5 ABCC8 MTMR10 SERAC1 LPO CFAP74 FEM1B GDF9 SETD5 SYCE2 PAQR8 HYAL3 TMEM108 RWDD2A GABARAPL3 MNT FAM187B MCRIP1 RSPH9 SLC35E3 C22orf31 LDLRAD3
LIPE EEIG2 DENND5B PCDHA3 ANO4 ACYP2 GGN SLC23A2 MYRF POPDC3 ABHD12 RUNDC1 YPEL3 XAGE1B P2RX6 ZC3H13 PAFAH1B3 TAL2 GTF2A1 ZNF625 SLC68A1 ARMC12 UQCC6 ENDOD1 KCNJ11
DKFZP547L112 XYLT1 CLCN3 GPR88 MTMR6 CFAP90 RAB14 CAP2 NDST4 ITPKB RUBCN ARAP2 ZNF324 RCBTB1 KRTAP5-8 EIPR1 ARHGAP20 ARL5C MORC1 LRRC3C OTOF MAEL SLC22A15 ZNF569 TTLL4
PLLP ST3GAL5 CAMLG SKA2 CDH9 AP1M1 LYSMD2 CCDC82 IL12RB2 ZKSCAN2 PTPRO CSAG1 BBIP1 PEX12 PLXNB1 SLC16A8 CHI3L1 RANBP6 EVI2A ZNF24 ZNF497 ZNF221 CFAP92 PDE4DIP HTR3B
KCNK10 PINK1 TIMM50 COPS8 CACNA2D1 ARMC1 CAPN3 PHLDB1 PIK3R1 ARX GPSM2 TCAF1 ALCAM LYNX1 SCARB2 ZNF529 FBXO11 UROS OTOGL VPS33B ZCCHC24 ASRGL1 PRB2 FA2H PGBD4
BCAS1 GRIN2C SORCS2 GPR180 H1-7 FAM220A ARRB1 DESI1 ANKRD16 ZBBX ORC4 RSKR TAB1 SPTBN1 POU6F2 CDS2 TRIM17 PCDHAC1 ANGEL1 TMC7 NDFIP2 ASB6 APOO MATCAP1 PDE1A
RASSF4 LGI4 ZC3H8 MSMO1 SLC12A1 WNT7A PLCL1 PXT1 PITPNC1 CPLANE1 FOXRED1 RRAGB AIRE HYCC2 DCLK3 THEM5 ANKRD52 GPHN CBS TAFA4 LRRC10B ZBTB41 DRC11 ATP6V1F TERF2
RNF170 KLHL4 BMPER LONRF2 ENPP6 TENM3 FBXO16 PRR34 VWA5B2 HDGFL2 HIP1 ZNF74 CT55 MYL6B C1orf198 STRAP ACACA ZFP37 NLGN4Y FOXD4 TRMT9B ADD1

Low expression (1835):
CISH, HOXA4, CTAGE4, RREB1, GNG5, PRICKLE3, ARAF, RPL26, TPT1, MYL12A, RPS16, RPS29, HOXB4, RPS10, RPL30, RPS15A, HOXB2, RPL35A, B4GALT1, RPS14, RACK1, SLC43A1, EXOC3L2, AFF1, PDLIM1,
SELP, SH2D3A, RPL11, LARGE2, RPS7, NBEAL1, RPL23, IFRD2, KIAA0040, RPL7, RPS11, NUBP1, UBA52, RPL27, HLA-DRB5, NME1-NME2, ANAPC16, BCL2L12, MGST2, NOP14, EIF4B, RPL14, EIF2D, RPS25, RPL13A,
RPS20, RPS23, RPL10A, SRPRA, FRRS1, HEBP2, EEF1G, RPL31, ACADVL, OMA1, CDC42BPG, RPL32, LINC00908, MKNK2, IL15RA, IL5RA, PSTPIP2, RPL18, CTDSP1, GPR157, CTAGE15, XKR8, RPS3, RPL41, RPS5,
TENT5C, RPL5, RPS2, SERTAD3, POLR1D, GSDMD, RPS13, IGF2R, EEF1D, THBD, MAP2K3, RPL19, HOXB3, IMPA2, SLC22A31, RPL27A, CTAGE9, RPS9, UXT, PPP1R3B, RPL10, RPS6KB2, TRIP10, RPS24, MRPL11,
RPL34, RPLP0, HAL, CCR3, RPL37, DDX43, SLC16A5, OXA1L, PABPC4, RPL37A, ECHDC2, RPL12, RPL7A, RPL8, ART4, EPHB4, POLR1H, NSA2, PTGDR, BTF3, CTNNAL1, ANXA2, TES, EIF4EBP1, RPS4X,
MLX, RPS8, RPS19, CTAGE8, SPRY1, FLII, PSMD9, RPS6, EIF3E, EIF3A, JUP, H2AJ, CCL14, PRKD2, LMNA, RPS17, S100A4, RPL29, CLEC10A, SEC11A, MYCBP, EPB41, ASB9, GATA3, RPL35,
HTRA3, PTGER2, GNLY, RPL23A, NFKB2, BLVRB, SURF1, VRK2, LATS2, ZDHHC5, DNASE1L3, SZRD1, OSBPL9, MTFR1, OST4, SERF2, ALG3, MBOAT1, FCER1A, RHEX, ADAMTSL4, SPPL2A, FCRL5, CST7, PHB2,
STEAP4, ZC3H12A, SQOR, CXCR6, MMADHC, GRAP2, CXCR3, TCIRG1, AGPAT2, RAB11FIP1, GSTK1, FYCO1, PYHIN1, CD93, FANCC, PLBD1, CCNG1, IDO1, RPL28, IGF2BP2, MEOX1, TTC38, UNC13A, RYK, RSL1D1,
C19orf33, IRF2BP2, P4HB, CD1C, TNIP2, CTAGE6, LRP5L, ECH1, CUL4A, RPS12, MYEOV, CAPN6, AK2, ARHGEF35, ASCC2, RPS3A, HLA-DQB1, AREG, DUS1L, OXER1, CASP7, YBX3, ABHD14B, ATF4, CCDC69,
P2RY8, TNFAIP3, PFDN5, LXN, ZBTB7B, ZNF511, CCL16, ARHGEF19, HLA-DQA1, RPL13, ZNF784, KLRF1, CDK2, WDR83OS, FCGRT, CD36, MYO1C, CES1, GCFC2, SP100, LSM5, TRIOBP, MAPKAPK2, DNPEP, TEC,
VCL, AMPD1, RPLP1, NFKB1, ACSM3, PLP2, RPS15, RPS21, PCBP2, CYB561A3, ECHDC3, F11R, PDIA5, SHC1, ERGIC1, APOBEC3D, FKBP5, TAF12, PNRC1, NFKBIA, PLIN2, RAB38, SEC13, SAMD3, IPO4,
MS4A4E, ARHGAP17, TFB2M, MBD2, FAU, C4BPB, CD79B, TMEM109, SMAGP, CTSW, HLA-DRB1, HOXB5, JAML, HERPUD1, CFLAR, EIF3L, CRYBG1, ZP3, APRT, EEF1B2, RPIA, KLF11, TNIP1, HECTD3, GPBAR1,
PRF1, H6PD, CEACAM1, CITED2, EIF4G1, PARP10, TMBIM1, EML2-AS1, CD55, DRAM2, EIF3K, TXNIP, FABP4, CLEC12A, OSR2, PYROXD2, LIMD1, SMARCD2, RBIS, BRI3, FCMR, CAPN12, KRTCAP2, DAP3, ETHE1,
SVIL, HSPG2, YBX1, STAT5A, RTRAF, MEGF6, KCTD9, FNDC3B, CAT, MAPKAPK3, ORAI1, KCNK5, DTX2, ADH1A, OR2A4, CXorf65, XCR1, TNNC1, C1RL, LTBR, IL18RAP, NOAZFP, PCMTD1, DNAJC21, MICA,
MOB3C, TP53I13, MGMT, TNNT3, TXK, B3GNT8, HCAR3, DIAPH1, LCN10, AVPR2, HOXA2, VNN3P, SLC25A45, RIPOR3, RCC1, MRPS15, RNPEP, SLC66A3, CRISPLD2, HOXA1, SKAP1, FHIP1A, CASZ1, LOXL1, EIF2A,
CAST, ICAM3, TUBB6, SPON2, RPL18A, NUP98, CASP4, ARNT, ELOA, GPBP1L1, ABT1, SNRPB, CILP, PPP4C, LPP, MYH9, SLAIN2, TXNDC11, PTGIR, ZNF394, GZMK, ERP27, ATP23, MRRF, ACCS,
SLC67A2, CCDC17, MYL4, ZCCHC9, FAM186B, QARS, EOMES, AMT, IDE, CD72, RAB13, SLC40A1, LRMDA, SLFN13, GUCD1, TAGLN2, GATA6, POLE, SNRPC, CCL15-CCL14, THOC6, CDC42EP3, CCR2, BCL3, TNFRSF10A,
PCBP1, HMG20B, CIDEB, ATF1, LRRC70, HBP1, LRBA, EIF3I, ARHGEF5, GNRH1, TGFBR2, FBL, LCK, UBR2, ITGB1, RER1, NOP53, TNFRSF14, SLAMF6, LPCAT3, HOXA3, AHNAK, TMBIM4, SPIB, ZNF581,
EFCAB13, ITPRIPL1, PHYKPL, MLXIP, IL15, CARS2, DCPS, ATP5MC2, GCSAM, KHNYN, ESYT1, ATRAID, RPL36AL, COL6A2, AKT2, RPS18, OR2A7, BAIAP2L1, IL1R1, EIF3G, ATG4A, CD46, MRPL32, HOXD9, CNBP,
NFKBIZ, CHRAC1, UPK3B, NIBAN1, RPS27L, KLF4, TNK1, ESRP2, NGLY1, WEE1, PSME1, NKG7, ZNF600, IL10RB, EFCAB8, PXN, METTL23, MYZAP, PMEL, GZMH, ZNF552, CASP6, LAX1, CLINT1, FCRL1,
CD2, ERN1, SLAMF8, DRC12, SP140L, TMCO4, POGLUT3, RPL39, SACK1G, STK38, HAAO, CD40LG, PHETA2, AUP1, TNFSF11, LRG1, RPF1, SLC2A4RG, SF3B5, DHRS3, MRPL23, STOML2, ANG, CRYBG2, TNS4,
ZBTB42, CD2AP, PAX8, NT5C1B, IL32, PCOLCE, IFITM2, KDF1, PLA2G2D, CD96, POU2F3, SUCLG2, SLAMF7, TNFAIP2, HAND2, CLK3, IL2RB, FAM120A, FAM117A, KARS1, NDUFV3, TMEM11, NBEAL2, WNT11, STAT6,
FES, DNASE1L1, SERBP1, CLNK, CD40, PTGER4, CCNL2, NOP10, SLC25A37, HAUS8, TNFAIP8, ACSF2, TMEM131L, CMC1, COL6A3, UBASH3A, SCN4A, BTNL8, CNN2, TMEM258, ZBED10P, XBP1, CLIC1, DPP9, FAM167B,
SPINK5, IL2RA, ALS2CL, MAP7D3, INMT, DNAJC1, LMAN2, DPT, SDR42E1, H3C4, MBNL3, DAP, OSTC, ADH1B, FBXO46, TMEM39A, BTG1, P2RY4, CCL21, ZFAND6, SEC31A, PPIC, ELF1, NME8, RHOD,
DEFB124, OS9, USO1, VPS54, INMT-MINDY4, CTBS, RORC, APOL3, PARP16, PRRC1, ZHX1-C8orf76, RASSF9, GUSB, TRAM1, DDOST, GMPPB, ANKRD53, TEAD3, MRPL22, WARS2, EEF2, HOXD4, ANO9, PRELID2, MGAT1,
PTBP1, RNF135, TGIF1, GLMP, TRIM38, SLA2, RNFT1, LDLRAD2, TEAD2, TNFRSF4, ERP44, SEC61B, AOC3, HS3ST3B1, DERL2, CAPNS2, CD164, TINAGL1, SIL1, IDO2, EIF3M, TMEM71, TMEM214, MCEE, LRRC2-AS1,
PHACTR4, HEXB, RAG1, CLIC3, ERGIC3, NPC2, AGTR1, ATP2A3, CXCL12, PMF1, SCNN1B, KLRD1, IGLL5, FCRL2, ITPR3, COL3A1, GNL2, PPCS, TMEM37, COL27A1, DLST, MFAP4, RASSF1, TIFA, SURF4,
APOBEC3A, SLC50A1, TMED2, IER3IP1, MTHFS, MMP19, CLIC6, NTF3, CCL24, ENPP1, ARF6, SLC22A16, COL5A1, KIR2DL3, GYPC, TCL1A, CLEC4D, RUFY1, TRPT1, SMC5, RBP5, ABCC1, ORMDL2, TRMT2B, TRAM2,
IRAK3, OLFML1, BMF, SLC25A30, PDGFD, SLC1A5, NHEJ1, SYNGR2, PMM2, PSMA3, NRK, IGFBP4, CASP8, BNIP2, SRSF4, S100A11, FAM30A, EHD4, ARHGAP15, IL22RA1, IQGAP1, NFATC3, HDAC1, SSR2, PILRB,
C14orf93, ISY1-RAB43, FGF7, LYPLA2, RBMS1, RAB27A, EIF3F, PSMB1, KLF6, TMED9, NUP37, DNAAF5, BMX, CEBPB, NCSTN, SNAI2, CPQ, TMEM35B, RCN3, FAM114A1, NSMCE2, VASP, HOXD8, RPS27, EEF1A1,
SH2D1A, SPATC1, RPL22, TSPAN4, EDEM2, BIRC3, EIF3D, HNRNPF, CWC25, LOXL4, RNF181, PPIB, C6orf132, ROMO1, LYG1, PCTP, DENND2D, BFAR, IL24, ESPNL, PUM3, TXNDC5, DHRSX, TCEA3, RPSA,
C1orf174, FBXO6, LYPD3, TAPBPL, RPL21, SLC49A3, EVC2, ZG16B, ARL6IP4, ST6GALNAC2, GCOM1, CPSF1, MAF1, PRR33, SNAP23, MRPL58, FCGR2B, AOX1, AKAP13, TFPI, TVP23B, HMGCL, ERVFRD-1, DNAJC4, LRRC3,
TSC22D3, SINHCAF, TRIP11, GPX8, DPM1, HIGD2A, NUDT19, RPSA2, TENT5A, GPR171, STT3A, MTRF1, ZNF587B, SLC25A39, HLX, DSG2, EFNA4, FCRL3, BLOC1S5, NACA, ELF4, DEFA1, PDXDC1, GRN, HAT1,
PDIA4, NPR1, HSPB1, REST, YME1L1, ABCB7, ABCD1, STK26, TCF19, MOV10, ADGRG3, NXT1, GZMM, SCRN2, MDFIC, FMOD, TSPO, AGAP5, DPP4, NOL10, RPL3, NCCRP1, ALDH16A1, ORAI3, RPLP2,
SLC38A4, LYPLA1, ADCY4, SLC10A3, RWDD2B, SEC61A1, F10, ZNF217, TOMM6, RPL36, CD247, CNR2, TIMCC, EPHA2, LAPTM4A, VANGL1, GMPPA, AVPR1A, USP15, CIMAP1B, SLFN12L, CATSPERB, IQGAP2, CYP4B1, STN1,
ATP6V0E1, GPR108, HDLBP, CD248, HSD17B10, IFIH1, ECE1, TGFB1I1, PRKAA1, CALCOCO2, FLT3LG, DPYD, DDX19B, FCN3, TNFRSF10B, GALM, MAP3K1, GZMA, TP53INP1, EGFLAM, CD63, GSE1, GSTP1, MS4A1, PHKA2,
ITPRIP, EIF3H, SCMH1, TM4SF1, C10orf55, SEMA3F, MCM8, ASPN, RARS2, NFATC1, ZNF586, SEC61G, RNPEPL1, ZAP70, CXCL17, METTL25, TMEM102, PLAGL1, RUNX1, COL1A2, TMEM204, DOCK6, G0S2, MALT1, KLRB1,
IRF6, HPGD, ABHD15, RIPK1, SLC25A24, RALGAPA2, CLEC4E, PAWR, ARHGAP10, ZNG1A, RANBP10, PLVAP, CBLC, COQ2, SACK1B, ALPK1, REXO2, COL18A1, AQP10, CCDC61, AKR1A1, PPP1R14B, SERPINB1, GPAT3, TRAT1,
H1-2, DEFA1B, NOA1, PDIA6, NKIRAS2, TMEM150A, C11orf21, ITGA5, COL4A2, ACP5, HOXA5, ANP32B, HAUS4, DOK2, HLA-DPB1, MORC4, NAPRT, HSD3B7, NSMCE4A, TLCD2, LGALS3, HMCN2, GIPC2, LINC02901, PRDX4,
ZFAND1, EPHX2, DHRS12, RNASE4, KIR2DL4, TREML2, NMRK1, ALG12, EMD, LUM, DERL3, TFF3, HEMK1, DESI2, OR2A42, COL4A1, MCOLN3, CFD, CAMP, OR2A1, TRPM7, COL14A1, CD3E, LRR1, TLN1,
CDK11A, TMEM14C, TMEM147, RRAS, SNX9, NOL11, RBPMS, BET1L, TMEM106C, WDR45, PYROXD1, RPL17, FBXL4, RPL6, STAP2, CYREN, OR13A1, EPHA1, TNFSF10, RWDD4, ZFP36L2, H1-3, ZDHHC12, RNLS, LRCH1,
CMTM6, ETFA, MIPEP, MAN2B1, IL17B, MAGT1, MEOX2, PLAU, CARD10, NNMT, MXRA5, IL1R2, VAMP8, PPCDC, ACKR5, MFAP2, LAMC2, MOGS, RPN2, COL12A1, LAMB1, FAAP24, GMPS, IRAK4, TBC1D2B,
HYAL4, LINC01124, PFN1, PI4K2B, MTFP1, SCNN1A, MOCOS, BAG6, CLEC4M, STING1, LMAN1, ZNF765, HSH2D, FLT4, CD58, SLC6A16, NOB1, IL7R, MYL6, PATJ, TRABD2B, SVEP1, LPIN3, RNF7, LNX2,
MMP23B, SIT1, KDM2A, PKHD1L1, SBNO2, SWSAP1, ICOS, PRKCH, PARP12, FHOD1, VKORC1, TMEM179B, JCHAIN, CLP1, NFE2, ARHGAP18, PDSS2, ERP29, POF1B, HTRA4, LIMS3, SERPINH1, COMMD3, NT5C, KIAA2013,
RESF1, ANTXR2, METTL17, ZNF524, HLA-DQA2, KDELR1, TTC31, NUMB, LAG3, FLNB, LAMB2, SLC23A3, SLC4A2, EIF3B, PKN3, ZNF816, EML4, CTSK, SSR4, NCOA3, KRT18, NSUN7, DZIP1L, SLC35F5, NEDD9,
VGLL3, CMC4, TRADD, COL15A1, SERPING1, ARSD, NFATC2, UFD1, EDN2, FBXL12, F2RL3, FNDC1, EXOC3L4, HGH1, STK3, LTBP2, GBE1, NHLRC2, TSPEAR-AS2, CDCA4, MTMR14, USP3, PPP1R13L, SLC2A9, CD1A,
SLC27A3, IL7, RFX1, FLNA, SLC5A9, LTA4H, P2RX1, P3H1, MAP3K6, TNXB, NUTM2F, COASY, CDC42EP5, HMGN2, AGTRAP, NEDD1, NAT1, CSDE1, STAT3, CARD16, JPT2, DHX16, DTX3L, UBA7, LTBP4,
TMEM255B, TPSG1, SULT1E1, FKBP11, CBLB, CD7, SNF8, CPA3, EMP3, NRM, MYO19, RBM7, NAGLU, WWP1, CASP10, NECTIN2, HFE, ELF2, PPA2, SLAMF1, NLRX1, PLSCR1, GIMAP5, COPB1, SRBD1,
CLEC2B, POLM, HOMEZ, SNRNP48, STT3B, NAGA, APH1A, TIRAP, CD3D, CIB1, HLA-DPA1, RALY, ALG2, MYL12B, RPL36A, CD48, SERPINB6, CXCL9, C19orf48P, CLIC2, RAF1, FNDC11, SMOC2, ANXA1, KLK1,
MLLT10, NUDT22, SLC26A6, IL18R1, EDEM1, CUL7, TMEM220, PLEKHA4, PCID2, LRRFIP1, PPIE, UBQLNL, RIOK3, POU5F1, MCTP2, ADSL, CAPN7, CHMP4C, WIPI1, PREB, ANXA11, CLK1, LLGL2, CCL11, MRPS18B,
APOBEC3F, SMPD2, TTC17, CD79A, ZFP36, TPCN2, TRIM5, RABGGTB, PPP1CA, TMED7-TICAM2, MATN4, HYAL1, GRTP1, AGAP9, KLHL30, RPN1, DDB2, CCL5, LDAF1, SLC51A, PTPN22, MRPS2, ATPAF2, FGD5, MLYCD,
PITX1, VEGFC, RNF149, POSTN, PLXNB2, CEACAM4, H2BC12, PLEKHN1, MYO15B, HLA-E, UBN1, SULT1A3, GANAB, ILDR1, HEBP1, MED18, CPT2, HOXC6, CREB3L2, GPR15, EIF4EBP3, DUSP1, ENTPD7, APOBEC3C, HIPK3,
BCL7C, BACH1, COQ8A, STYX, GSAP, EXOSC1, SLC38A10, DPAGT1, SHQ1, NEDD8-MDP1, H2BC9, RAB19, UNG, NCR3, MAPK14, ZNF700, MAGOH, FAM111A, PKN2, ATP8B1, CRYBB3, SYNE2, LRP10, MFAP5, FZD4,
DLEU1, CCDC59, GBP4, BST1, LAMC1, DHRS4L2, TEPSIN, MYOC, NME6, WDTC1, GRWD1, KLK13, CCDC50, RHBDD1, TRIM21, TMOD3, TBX21, EHBP1L1, ITGB3BP, FDCSP, CAV1, REL, HOXA6, YIF1A, INPPL1,
HOXA7, HSF1, PLA2R1, NOD1, CIROZ, TEN1, SIVA1, SRRM2, RNASE10, NMUR1, FXYD5, UBAC2, ANGPTL1, RBM46, NR1H2, ADGRE5, SLC9C1, RRP8, CPT1A, DDX21, RBM3, CARD8, MCL1, SDHAF3, CTDSP2,
HPS1, EPS8L1, POLD4, MEF2B, MMP11, CAPN1, GDAP2, INTS8, TRABD, ABCC2, RASSF6, RRBP1, LRRC69, SIK1, BCAT2, MAML1, SPG21, FRAT2, EXOC3L1, COQ6, TDRD3, ESR1, MVP, SNX33, SLC30A5,
NATD1, C6orf163, UTRN, RIPK3, RBM47, PPP4R3A, C1S, CNOT11, SLC39A1, ITFG2, ANKEF1, HRH4, SLC25A43, PABPC1, CASP1, MPST, HLA-A, DPH2, ANXA4, CDK6, JTB, FILIP1L, MRPL54, SYTL3, PTPN2,
PAFAH2, CD3G, LRP5, KDM6A, ETV6, SOCS1, ENG, UBR4, SMTN, WRAP73, BCL10, NR2F2, LYAR, TMEM200B, MYD88, ZCCHC8, SLC39A4, NPEPL1, GABRE, CD200R1, PRSS23, IARS2, ATXN7, GALK2, NADK,
ELL, SLC44A4, ZCCHC4, NEXN, TTC27, PHF8, LAMTOR2, MOB1A, CD1E, SLC8B1, GPC3, ZNG1F, MIMS2, GPRC5D, GLB1, NMI, CLCN1, SPRYD4, JMJD6, PSME2, ABCA10, KATNA1, TMEM243, LOX, OXSR1,
ZBP1, NAALADL1, MSRB1, CCR7, H3-3A, SNRPD3, MAB21L4, DNAJC3, COLEC11, TC2N, FUCA2, DHRS1, HDAC7, KANK2, SPINT1, ZSCAN5A, CAVIN1, CNGA1, DKKL1, APLF, COL1A1, DEFA3, ABCA6, APEX2, SH2D4A,
LEPROT, SMPDL3A, CTSG, JSRP1, IFI35, B2M, MGP, VPS25, PUS1, ATOSA, TCF7, C1R, ANKHD1-EIF4EBP3, DDI2, CD151, CHEK2, TMEM219, PNRC2, TMEM184A, IRF1, NAAA, MAML3, FBLN5, FCN1, NCOA4,
LMNTD2, NUAK2, SYF2, ABCB10, CYP20A1, FBLIM1, SP1, OLFML2A, FUCA1, EMG1, SLFN11, CHIC2, TUFM, DDX59, AMY1B, LSP1, TEX264, RAC2, THG1L, HNRNPAB, SUMF1, PSORS1C2, CTSZ, SH3GLB1, PEAR1,
FAM86C1P, ANKHD1, S100A12, STEAP3, ADIPOR1, C12orf57, RARS1, SPAG4, ZC3HAV1L, SCAF11, SCP2, CNOT1, PHLDB2, RAB20, ZNF852, GABRR2, SYVN1, BCL9L, COMMD6, STAP1, IGFBP2, MANF, PHF5A, AIMP1, LINC01588,
TMEM143, PATL1, ITGB3, DAZAP1, PITX2, ZCCHC7, TNFRSF10D, KDELR3, TDRD10, SNRPD2, MYL9, SRSF10, MYLIP, OVOL1, CCDC102A, NPC1L1, RUSF1, ZNF526, IL4R, XRN2, DCN, TNFRSF1A, TTC12, CST2, FZD6,
LIMS1, FUOM, CLEC2D, NFYC, ZNF564, PSMA7, CNPPD1, VDR, NPM1, RAB44, MTX1, IRF3, PGLS, TSEN34, ATL2, CPXM2, EEF1AKMT3, PSMB8, PSMG2, TTLL10, GDPD3, CRTAP, SPTA1, DDX39B, KRT8,
UACA, UGT3A2, C3orf52, UNC5CL, SF3B6, CTSC, CREG1, NUCB1, YAP1, CCNL1, RNF122, TANK, CELSR1, OGFOD3, TBC1D10C, NHERF4, TCF21, GAS6, POLR3E, SPG11, ATP5MG, ACADS, DGAT1, PIBF1, CMA1,
ADAM8, EMP2, SLFN12, PLCG2, DYNC2I2, MMP9, RCC1L, MRM3, P2RY2, TMEM138, CEP152, ZBTB40, PARP9, ZNF395, FARS2, HSPA5, ROR2, RRAS2, HLA-DRA, EIF2S2, AIFM2, CHRNA10, SNRPA, GLA, COMP,
ACSM1, SLC30A7, COG3, KDELR2, RELA, SOD3, ZNF525, JAGN1, CYP4F22, KLF5, LSM14A, ARHGEF39, CRISP3, ADI1, CSTA, MMP2, TBX19, RAB32, THADA, AAR2, HMCN1, CCDC97, SSR3, EQTN, LAD1,
HSD17B8, SEC24D, BTG2, OOEP, AKAP8, MUL1, COL6A1, RFWD3, CHKB, CDC26, ROR1, DDX60L, NUCB2, IGFBP3, PACSIN2, FBN1, CARD6, ANO6, EFCC1, RARRES2, PLOD1, CDK4, TBX1, GFI1, POC1B-GALNT4,
USP53, HDHD3, SHMT1, TRPV4, NOPCHAP1, H2BC5, SALL4, LRIG3, DYNLT1, ACTL6A, CYB5R5, PRR15L, PARL, HAUS1, SYPL1, TYMP, NEDD4, SLC37A4, CYP3A4, AMY1A, TNFRSF13B, ALAS2, FAM241A, CDC37, HSP90B1,
IFNLR1, KRT10-AS1, CALR, FXN, SSR1, SUMF2, GBP2, FRMD1, ASL, CCHCR1, MXD3, LGALS2, TOR3A, BET1, CTSH, CFB, IFITM3, NRP1, IHO1, UIMC1, ACTA2, MIA2, BTLA, ERLIN1, LDLRAP1,
CLK2, PIGB, RAP2C, PARP14, TSLIG1, TPRKB, SERINC2, GTF2B, MMRN1, RFXANK, S100A6, KLF2, TNFRSF17, ARPC1B, PALM2AKAP2, HLA-DMA, LYSMD3, FGGY, ATP11C, CYB5A, IMMP2L, BTN2A2, BAZ1A, CKS1B, DUSP23,
SREK1IP1, KCNK6, IMPDH2, IRF2, SND1, DSP, DCST1, MMP14, CMTM7, RHD, CCL28, PNKP, ZNF813, APOBEC3B, BCAM, LTB4R, P2RY10, CLPTM1L, BMP4, MPZL2, ZBTB48, MMAA, CAV2, FBXO4, AATF,
GCH1, MPG, KLHL36, ZNF750, GPS2, CLDN7, MLPH, STXBP2, GFUS, TRIM34

Gene list: brain
1: The portion of the vertebrate central nervous system that constitutes the organ of thought and neural coordination, includes all the higher nervous centers receiving stimuli from the sense organs and interpreting and correlating them to formulate the motor impulses, is made up of neurons and supporting and nutritive structures, is enclosed within the skull, and is continuous with the spinal cord through the foramen magnum. Also named encephalon. 2: A nervous center in invertebrates comparable in position and function to the vertebrate brain. (BRENDA Tissue and Enzyme Source Ontology, BTO_0000142)
